# nuclear envelope

Organism: Candida tropicalis MYA-3404
Source: Gene Ontology annotations
Aspect: cellular component
Evidence codes: IEA electronic annotation

The double lipid bilayer that encloses the nucleus, separating its contents from the cytoplasm. It consists of an inner and outer nuclear membrane, with an intermembrane space (20-40 nm wide, also called the perinuclear space) between them. The envelope is supported by the nuclear lamina and contains nuclear pore complexes, which regulate molecular transport.

Genes annotated directly (1):
- NUP49 (FG-nucleoporin): located in, IEA

Further genes annotated to more specific terms (20):
- CTRG_01220 (linker nucleoporin)
- CTRG_03973 (importin-alpha export receptor)
- NMD5 (Nmd5p)
- CTRG_04918 (uncharacterized protein)
- CTRG_04645 (karyopherin beta)
- CTRG_01345 (uncharacterized protein)
- KAP120 (Kap120p)
- NSP1 (FG-nucleoporin)
- MLP1 (Mlp1p)
- CTRG_05713 (uncharacterized protein)
- CRM1 (exportin)
- CTRG_04058 (nucleocytoplasmic transporter)
- CTRG_04812 (uncharacterized protein)
- MTR10 (Mtr10p)
- NUP84 (Nup84p)
- GLE1 (nucleoporin)
- CTRG_02220 (FG-nucleoporin)
- CTRG_04809 (uncharacterized protein)
- CTRG_05509 (nucleoporin)
- CTRG_00357 (uncharacterized protein)

Identifier: GO:0005635
Parent terms: is a organelle envelope; part of nucleus; part of endomembrane system
Child terms with annotated genes: nuclear pore (19); nuclear membrane (2)
